Organism: Macaca mulatta
Source: Gene Ontology annotations
Aspect: biological process
Evidence codes: IEA electronic annotation

Genes annotated directly (2):
- KLK3 (kallikrein related peptidase 3): involved in, IEA
- PGC (progastricsin): involved in, IEA

GO term: positive regulation of antibacterial peptide production
Any process that activates or increases the frequency, rate, or extent of antibacterial peptide production.
Identifier: GO:0002803
Synonyms: up regulation of antibacterial peptide production; up-regulation of antibacterial peptide production; upregulation of antibacterial peptide production
Parent terms: is a positive regulation of antimicrobial peptide production; is a regulation of antibacterial peptide production; is a positive regulation of defense response to bacterium
Regulates: positively regulates antibacterial peptide production
